Organism: Homo sapiens
Source: Harmonizome dataset HMDB Metabolites of Enzymes
Set type: metabolite
Association: protein-metabolite associations by manual literature curation
Measurement: association by literature curation

Genes (108):
AGK, AKAP13, ARAF, ARHGAP29, ARHGAP45, ARHGEF2, ARHGEF28, AWAT1, AWAT2, BRAF, CDC42BPA, CDC42BPB, CDC42BPG, CDIPT, CDS1, CDS2, CEL, CHPT1, CIT, DAGLA, DAGLB, DEF8, DGAT1, DGAT2, DGAT2L6,
DGKA, DGKB, DGKD, DGKE, DGKG, DGKH, DGKI, DGKK, DGKQ, GAL3ST1, GMIP, KSR1, KSR2, LIPC, LIPE, LIPF, LIPG, LPL, MOGAT1, MOGAT2, MOGAT3, MYO9B, PCYT1A, PGS1, PITPNM1,
PLCB1, PLCB2, PLCB3, PLCB4, PLCD1, PLCD3, PLCD4, PLCE1, PLCG1, PLCG2, PLCH1, PLCH2, PLCZ1, PLEKHM1, PLEKHM3, PLPP1, PLPP2, PLPP3, PNLIP, PNLIPRP1, PNLIPRP2, PNLIPRP3, PNPLA2, PNPLA3, PNPLA4,
PRKCA, PRKCB, PRKCD, PRKCE, PRKCG, PRKCH, PRKCI, PRKCQ, PRKCZ, PRKD1, PRKD2, PRKD3, RAF1, RAPGEF2, RASGRP1, RASGRP2, RASGRP4, RASSF1, ROCK1, ROCK2, SGMS1, SGMS2, SLC27A1, STAC3, TNS2,
TRPC3, TRPC6, TRPC7, UNC13A, UNC13B, UNC13C, VAV2, VAV3

Gene set: DG(22:0/0:0/22:2n6)
Link: http://www.hmdb.ca/metabolites/HMDB56102
